Gene list: pdzrn3
Organism: Homo sapiens
Source: Harmonizome dataset GeneRIF Biological Term Annotations
Set type: biological term
Association: gene-biological term associations from literature-supported statements describing functions of genes
Measurement: association by literature curation
PDZ domain containing ring finger 3. This gene encodes a member of the LNX (Ligand of Numb Protein-X) family of RING-type ubiquitin E3 ligases. This protein may function in vascular morphogenesis and the differentiation of adipocytes, osteoblasts and myoblasts. This protein may be targeted for degradation by the human papilloma virus E6 protein. Alternative splicing results in multiple transcript variants. [provided by RefSeq, Dec 2014] (NCBI Entrez Gene Database, 23024)

Genes (2):
PDZRN3, BMP2
